GO term: regulation of protein-containing complex assembly
Species: Aspergillus nidulans FGSC A4
Database: Gene Ontology annotations
Description: Any process that modulates the frequency, rate or extent of protein complex assembly.
Identifier: GO:0043254
Parent terms: is a regulation of cellular component biogenesis; is a regulation of cellular component organization
Regulates: regulates protein-containing complex assembly
Child terms with annotated genes: negative regulation of protein-containing complex assembly (7); positive regulation of protein-containing complex assembly (15); regulation of protein polymerization (13); regulation of SNARE complex assembly (2); regulation of RNA polymerase II transcription preinitiation complex assembly (9); regulation of formation of translation preinitiation complex (1); regulation of Atg1/ULK1 kinase complex assembly (1); regulation of mediator complex assembly (1)
Aspect: biological process
Evidence codes: IEA electronic annotation

Genes annotated directly (1):
- skpA (SCF ubiquitin ligase subunit skpA): involved in, IEA

Further genes annotated to more specific terms (27):
ANIA_11139, ANIA_04861, ANIA_01462, ANIA_01306, nap1, sly1, ANIA_04236, rpt1, rpt3, rpt4, ANIA_06044, ANIA_05806, cap1, ANIA_07289, nctB, ANIA_04919, sho1, kin28, ANIA_06988, ANIA_00837, ded1, ANIA_06531, ANIA_10478, pob3, cap2,
capA, ANIA_10942
